Human immunodeficiency virus type 1 (JH3 ISOLATE): curated Gene Ontology annotations
Source: UniProt-GOA
Evidence codes: ISS sequence or structural similarity

clathrin-dependent endocytosis of virus by host cell (biological process, GO:0075512)
- env (Envelope glycoprotein gp160): involved in, ISS

fusion of virus membrane with host plasma membrane (biological process, GO:0019064)
- env: involved in, ISS

viral protein processing (biological process, GO:0019082)
- env: involved in, ISS

virion attachment to host cell (biological process, GO:0019062)
- env: involved in, ISS

host cell plasma membrane (cellular component, GO:0020002)
- env: located in, ISS
- gag (Gag polyprotein): located in, ISS

virion membrane (cellular component, GO:0055036)
- gag: located in, ISS
